GO term: positive regulation of striated muscle cell differentiation
Species: Rattus norvegicus
Database: Gene Ontology annotations
Description: Any process that activates or increases the frequency, rate or extent of striated muscle cell differentiation.
Identifier: GO:0051155
Synonyms: up regulation of striated muscle cell differentiation; up-regulation of striated muscle cell differentiation; upregulation of striated muscle cell differentiation
Parent terms: is a positive regulation of muscle cell differentiation; is a regulation of striated muscle cell differentiation
Regulates: positively regulates striated muscle cell differentiation
Child terms with annotated genes: positive regulation of myotube differentiation (16); positive regulation of skeletal muscle fiber development (8); positive regulation of sarcomere organization (6); positive regulation of cell growth involved in cardiac muscle cell development (19); positive regulation of cardiac muscle cell differentiation (14)
Aspect: biological process
Evidence codes: IDA direct assay; IEA electronic annotation; ISO sequence orthology

Genes annotated directly (4):
- Nrg1 (neuregulin 1): involved in, ISO
- Mtor (mechanistic target of rapamycin kinase): involved in, IEA
- Mesp1 (mesoderm posterior bHLH transcription factor 1): involved in, IEA; ISO
- Morf4l2 (mortality factor 4 like 2): acts upstream of or within, IDA PMID:17192267

Genes annotated directly: acts upstream of or within, ISO (4):
Hopx, Nek5, Shh, Trim32

Further genes annotated to more specific terms (58):
Actn3 Adrb1 Akap6 Arrb2 Atp11a Bcl2 Bmp10 Bmp4 Cav3 Ccn4 Csrp3 Cyp26b1 Ddx39b Edn1 Efnb2 Ep300 Fdps Gsk3b Hamp Igf1 Kat2a Lmod3 Maml1 Mamstr Mapk14
Mef2c Mir1 Mir19a Mir19b1 Mir19b2 Mir1a-1 Mir204 Mir499a Mmp14 Myf5 Myf6 Mylk3 Myocd Myod1 Myog Neu2 Nr3c1 Parp2 Piezo1 Pin1 Prkd1 Prox1 Rbm24 Shox2 Sirt1
Slc25a4 Smyd1 Tbx1 Tgfb1 Thra Trip10 Trpv1 Wnt3a
